Organism: Mus musculus
Source: miEAA, GO Annotations indirect mature

microRNAs (47):
- mmu-miR-301b-3p
- mmu-miR-466a-5p
- mmu-miR-19b-3p
- mmu-miR-362-3p
- mmu-miR-466i-3p
- mmu-miR-340-5p
- mmu-miR-297b-5p
- mmu-miR-24-3p
- mmu-miR-669f-3p
- mmu-let-7b-5p
- mmu-miR-1187
- mmu-miR-149-5p
- mmu-miR-758-3p
- mmu-miR-297a-5p
- mmu-miR-466f-3p
- mmu-miR-205-5p
- mmu-miR-362-5p
- mmu-miR-466d-5p
- mmu-miR-541-5p
- mmu-miR-223-3p
- mmu-miR-124-3p
- mmu-miR-466p-5p
- mmu-miR-30e-5p
- mmu-miR-466e-5p
- mmu-miR-297c-5p
- mmu-miR-145a-5p
- mmu-miR-139-5p
- mmu-miR-34b-5p
- mmu-miR-3100-3p
- mmu-miR-1198-5p
- mmu-miR-17-5p
- mmu-miR-3964
- mmu-miR-181a-5p
- mmu-miR-7b-5p
- mmu-miR-26a-5p
- mmu-miR-466i-5p
- mmu-miR-126a-3p
- mmu-miR-467f
- mmu-miR-511-3p
- mmu-miR-466k
- mmu-miR-542-3p
- mmu-miR-3074-2-3p
- mmu-miR-324-3p
- mmu-miR-466l-5p
- mmu-miR-329-3p
- mmu-miR-504-5p
- mmu-miR-425-5p

microRNA set: signaling receptor complex adaptor activity (GO:0030159)
